# photoaffinity

Organism: Homo sapiens
Source: Harmonizome dataset GeneRIF Biological Term Annotations
Set type: biological term
Association: gene-biological term associations from literature-supported statements describing functions of genes
Measurement: association by literature curation

Genes (10):
- RPA1 (replication protein A1)
- GABRB3 (gamma-aminobutyric acid type A receptor subunit beta3)
- CCKBR (cholecystokinin B receptor)
- PSEN1 (presenilin 1)
- SLC6A3 (solute carrier family 6 member 3)
- MMP12 (matrix metallopeptidase 12)
- CHRNA4 (cholinergic receptor nicotinic alpha 4 subunit)
- VIPR1 (vasoactive intestinal peptide receptor 1)
- GABRA1 (gamma-aminobutyric acid type A receptor subunit alpha1)
- CALCR (calcitonin receptor)
